SUM-159PT
Homo sapiens, Enrichr library DepMap CRISPR GeneDependency CellLines 2023

Set type: genes whose CRISPR knockout reduces the fitness of a cancer cell line
Resource: https://depmap.org/

Genes (195):
ADSS2 ALG10B AMY2A ANXA9 AQP12B ARF1 ARHGEF5 ARMCX6 ARPC2 ARTN ASCC3 ATP13A1 ATP1B3 BAP1 BARD1 BCAR1 BMP8B BNIP3 BRK1 C16orf86 CASC3 CBX1 CCDC43 CD276 CNN2
CNOT2 COIL CPAMD8 CS CTDNEP1 DDA1 DDN DDX19A DERL2 DGKE DHX30 DICER1 DMRTB1 DNAJB6 DPY30 DUXA EAF1 EDC4 EFR3A EHMT2 EIF2AK4 EIF5B EPG5 EPOP EXOC8
FADD FAM50A FBXO41 FERMT2 FGFBP3 FIS1 FLCN FLII GATAD1 GCN1 GJA3 GOLGA6D GOLGA6L6 GOLGA8N GOLGA8R GPATCH8 GRM2 H3-4 HAPSTR1 HBS1L HNRNPA1 HNRNPR HNRNPUL2 HOXD13 HSF1
IDH3A IL1R1 ILK IRX2 ITGAV ITGB3 ITGB5 JTB KCTD10 KIF14 KRTAP10-1 KRTAP4-8 LAMTOR1 LAMTOR4 LCE3A LENG8 LGALS9B LIMS2 LMNA LRRC37B LSM14A MAP1LC3B MEAF6 MED7 MIOS
MPRIP MT1G MT2A MZT2A NCKAP1 NDE1 NEFM NFE2L3 NFKBIA NUP58 OR2A14 OR4C46 PHGR1 PI4KB PIK3CA PIK3R4 POGZ POLR1G POLR2M POM121 PRAMEF18 PRDM10 PRRC2A PRUNE1 PSMG1
PTBP1 PTK2 PTTG1 PYM1 RAB7A RABL2A RANBP1 RBM10 REM1 RGPD4 RICTOR RILP RNF115 RPP25L RRAGA RRAGC SAP130 SCAF1 SCYL1 SERF2 SETD1B SHLD2 SLC25A38 SLC39A10 SLC3A2
SLC7A5 SNAP29 SOWAHC SPAG5 SSBP3 SSX5 ST3GAL1 STXBP3 TADA3 TAF5L TFAP4 TGFBR1 TLN1 TMOD4 TNPO1 TRIM43 TRIM61 TSC1 TSC2 TUBB4B TWF1 TWF2 UBA6 UBAP2L UBIAD1
UFC1 UFM1 UMPS VCL VPS16 VPS39 VPS45 VPS52 VPS54 WDR73 WDR86 YTHDF2 ZACN ZBTB7A ZC3H13 ZMYND8 ZNF486 ZNF658 ZNF91 ZRANB2
